Organism: Caenorhabditis elegans
Source: WormBase phenotype annotations

Genes whose perturbation gives this phenotype (257):
- K08A8.11: (allele) WB:WBVar00249617
- rpoa-12: (RNAi) WBPaper00044530
- dhs-16: (RNAi) WBPaper00042257
- C08C3.7: (allele) WBPaper00001133
- lin-7: (allele) WBPaper00000762
- egl-30 (Guanine nucleotide-binding protein subunit alpha): (allele) WBPaper00000635; (allele) WBPaper00002305; (allele) WBPaper00031438; 1 more
- sdn-1 (Syndecan;putative syndecan): (allele) WBPaper00026825
- ceh-10: (allele) WBPaper00002978
- ham-2: (allele) WBPaper00001105
- sur-6: (allele) WBPaper00026863
- acs-1: (RNAi) WBPaper00040893
- unc-29: (allele) WBPaper00059962; (RNAi) WBPaper00040284
- syd-2 (Liprin-alpha): (allele) WBPaper00003678
- emc-5: (RNAi) WBPaper00042060
- egl-1: (allele) WBPaper00001133
- exp-4: (allele) WBPaper00002305
- ZC247.1: (allele) WBPaper00000762
- lit-1: (allele) WBPaper00002946
- egl-26: (allele) WBPaper00000635; (allele) WBPaper00000922; (RNAi) WBPaper00040284
- pcm-1 (Protein-L-isoaspartate O-methyltransferase): (allele) WBPaper00035114
- daf-1: (allele) WBPaper00001923; (allele) WBPaper00032082
- F59G1.12: (allele) WBPaper00000762
- dpy-21: (allele) WBPaper00001077
- egl-15: (allele) WBPaper00006107; (RNAi) WBPaper00040284
- ZC247.2: (allele) WBPaper00000762
- shc-1: (allele) WBPaper00032241
- goa-1: (allele) WBPaper00000914
- wve-1: (allele) WBPaper00032090
- abts-1: (allele) WBPaper00038249
- 21ur-12960: (allele) WBPaper00059616
- unc-53 (Adapter protein unc-53;Calponin-homology (CH) domain-containing protein): (RNAi) WBPaper00040284
- syc-1: (allele) WBPaper00002978
- ham-1: (allele) WBPaper00001105
- egl-23: (allele) WBPaper00002305; (RNAi) WBPaper00040284
- K08A8.7: (allele) WB:WBVar00249617
- bir-1: (RNAi) WBPaper00005853
- egl-13: (allele) WBPaper00000635; (allele) WBPaper00003386; (allele) WBPaper00006298; 2 more
- mkk-4: (RNAi) WBPaper00004889
- ina-1: (allele) WBPaper00002978
- ubc-7: (RNAi) WBPaper00044530
- hlh-29 (BHLH domain-containing protein): (RNAi) WBPaper00029063
- mig-10: (allele) WBPaper00001105
- unc-51: (allele) WBPaper00002050
- scc-2: (allele) WBPaper00049285
- unc-71: (allele) WBPaper00001105
- sbp-1: (RNAi) WBPaper00035503
- gex-3: (RNAi) WBPaper00032282
- cat-2: (allele) WBPaper00049285
- dhs-5: (RNAi) WBPaper00042257
- ceh-20: (allele) WBPaper00028766
- lin-2: (allele) WBPaper00000762; (allele) WBPaper00028561
- egl-19 (Voltage-dependent L-type calcium channel subunit alpha): (allele) WBPaper00031871; (RNAi) WBPaper00040284
- egl-50: (allele) WBPaper00001133
- swsn-4: (allele) WBPaper00004350
- sup-9: (allele) WBPaper00036021
- unc-38: (RNAi) WBPaper00040284
- lin-11: (allele) WBPaper00000762; (allele) WBPaper00041660
- hlh-28: (RNAi) WBPaper00029063
- egl-10: (allele) WBPaper00001133
- R06B9.7: (allele) WBPaper00002870; (allele) WBPaper00004408
- mnp-1: (allele) WBPaper00002978
- tph-1: (allele) WBPaper00031438
- rfp-1: (RNAi) WBPaper00006398
- fcd-2: (RNAi) WBPaper00028819
- eat-20: (RNAi) WBPaper00040284
- egl-20: (allele) WBPaper00001105; (RNAi) WBPaper00040284
- pvl-5: (allele) WBPaper00004408
- egl-44: (allele) WBPaper00001133; (RNAi) WBPaper00040284
- unc-73: (allele) WBPaper00001105; (allele) WBPaper00002978; (allele) WB:WBVar00054077; 2 more
- sel-10: (allele) WBPaper00024442; (RNAi) WBPaper00040284
- dcr-1: (RNAi) WBPaper00004772
- apl-1: (allele) WBPaper00040923
- ced-9: (allele) WBPaper00001105
- din-1: (allele) WBPaper00024451
- lin-25: (allele) WBPaper00000762
- sem-4: (allele) WBPaper00001105; (allele) WBPaper00004408
- mig-12: (allele) WBPaper00001105
- egl-12: (allele) WBPaper00000635
- nhr-85: (RNAi) WBPaper00006412
- lin-4: (allele) WBPaper00000762
- lpin-1: (RNAi) WBPaper00042257
- cam-2: (allele) WBPaper00002978
- rpm-1: (allele) WBPaper00004147
- paqr-2: (allele) WBPaper00046830
- lin-1: (allele) WBPaper00026863
- daf-10: (RNAi) WBPaper00044530
- lsy-12: (allele) WBPaper00030973
- F55A8.7: (allele) WBPaper00000635; (allele) WBPaper00004408
- swsn-1: (allele) WBPaper00004350
- daf-4 (Cell surface receptor daf-4;Serine/threonine-protein kinase receptor;receptor protein serine/threonine kinase): (allele) WBPaper00001923; (allele) WBPaper00032082
- pen-2: (allele) WBPaper00005374
- spon-1: (allele) WBPaper00032007
- gpa-7: (allele) WBPaper00003465
- egl-27: (allele) WBPaper00001105; (RNAi) WBPaper00040284
- egl-45: (allele) WBPaper00001133; (RNAi) WBPaper00040284
- mig-1: (allele) WBPaper00001105
- pph-7 (Tyrosine-protein phosphatase): (allele) WBPaper00066469
- cha-1 (Choline O-acetyltransferase): (RNAi) WBPaper00042257
- daf-7: (allele) WBPaper00032082
- sex-1: (allele) WBPaper00003262
- let-4: (allele) WB:WBVar00089029
- dpy-28: (allele) WBPaper00059616
- K08A8.17: (allele) WB:WBVar00249617
- capg-1: (allele) WBPaper00059616
- lin-12: (allele) WBPaper00000646; (allele) WBPaper00001306
- unc-93: (allele) WBPaper00000486
- egl-36: (allele) WBPaper00002305
- spl-1: (RNAi) WBPaper00005941
- cam-1 (Tyrosine-protein kinase receptor cam-1): (allele) WBPaper00002978
- unc-46: (RNAi) WBPaper00040284
- lin-31: (allele) WBPaper00026863
- egl-4: (allele) WBPaper00000635
- exp-2: (allele) WBPaper00002305
- egl-34: (allele) WBPaper00000635
- K08A8.19 (ncRNA): (allele) WB:WBVar00249617
- let-60 (Ras protein let-60): (allele) WBPaper00026863
- lin-45: (allele) WBPaper00001724
- unc-54: (allele) WBPaper00000914; (RNAi) WBPaper00004597; (RNAi) WBPaper00001470
- sup-10: (allele) WBPaper00002305
- tmed-10: (RNAi) WBPaper00003577
- W02B3.8: (allele) WBPaper00053144
- pop-1: (allele) WBPaper00005116
- acox-1.1: (allele) WBPaper00039810
- F59G1.10: (allele) WBPaper00000762
- nhr-67: (allele) WBPaper00039839; (RNAi) WBPaper00006412; (RNAi) WBPaper00029327
- pvl-4: (allele) WBPaper00004408
- unc-120: (RNAi) WBPaper00040284
- cog-1: (allele) WBPaper00005610; (allele) WBPaper00030973
- fam-1: (allele) WBPaper00002978
- rbbp-5: (allele) WBPaper00030973
- sel-12: (allele) WBPaper00024442
- dpy-10: (RNAi) WBPaper00040284
- apa-2: (allele) WBPaper00042286
- unc-86: (allele) WBPaper00000179
- egl-21: (allele) WBPaper00000635
- sec-10: (allele) WBPaper00045906
- egl-3: (allele) WBPaper00000635; (RNAi) WBPaper00040284
- unc-85: (RNAi) WBPaper00040284
- unc-103: (allele) WBPaper00000914
- polq-1: (allele) WBPaper00002978
- tni-3 (Troponin I 3): (RNAi) WBPaper00025009
- rrf-3: (allele) WBPaper00035246
- fem-3: (allele) WBPaper00000922
- fcho-1: (allele) WBPaper00045908
- lin-24: (allele) WBPaper00000762
- hid-1: (allele) WBPaper00045598
- mcp-1: (allele) WBPaper00035114
- pnc-1: (allele) WBPaper00061981
- srf-9: (allele) WBPaper00001576
- nsy-1: (allele) WBPaper00003760; (allele) WBPaper00005370
- lin-42: (allele) WBPaper00028283
- sptl-1: (RNAi) WBPaper00026799; (RNAi) WBPaper00042257
- egl-6: (allele) WBPaper00032201; (RNAi) WBPaper00040284
- lin-15: (allele) WBPaper00026863
- unc-101: (RNAi) WBPaper00040284
- ZC247.6: (allele) WBPaper00000762
- mig-14: (allele) WBPaper00002870; (allele) WBPaper00004408
- cki-2: (allele) WBPaper00034720
- ZK1290.18 (ncRNA): (allele) WBPaper00031438
- egl-43 (Zinc finger protein egl-43): (allele) WBPaper00001133; (RNAi) WBPaper00040284
- arx-2: (RNAi) WBPaper00032282
- let-767: (RNAi) WBPaper00042257
- C02C6.16: (allele) WBPaper00002892
- sax-3: (allele) WBPaper00003665
- gsa-1: (allele) WBPaper00027739
- unc-59: (RNAi) WBPaper00040284
- Y41E3.464: (RNAi) WBPaper00028819
- mig-2: (allele) WBPaper00001105; (allele) WBPaper00002978
- bar-1: (allele) WBPaper00004408; (allele) WB:WBVar00089205; (allele) WB:WBVar00089239; 19 more
- egl-38: (allele) WBPaper00002924; (allele) WBPaper00003719
- brc-2: (allele) WBPaper00031869
- sqv-6: (allele) WBPaper00045569
- dyn-1 (Dynamin): (allele) WBPaper00002892
- vps-35: (allele) WBPaper00048950; (RNAi) WBPaper00048950
- bltp-3B: (allele) WB:WBVar00089029
- dpy-2: (RNAi) WBPaper00040284
- bed-3: (allele) WBPaper00035599
- aex-6: (allele) WB:WBVar00242462
- xol-1: (allele) WBPaper00053589
- lin-15A: (allele) WBPaper00026863
- aff-1: (allele) WBPaper00029363
- mctp-1: (allele) WBPaper00059962
- eipr-1: (allele) WBPaper00049619
- kcnl-1: (RNAi) WBPaper00040284
- unc-63: (RNAi) WBPaper00040284
- F59G1.4: (allele) WBPaper00000762
- rab-3: (allele) WB:WBVar00275339; (allele) WB:WBVar00275340
- egl-2: (allele) WBPaper00002305
- let-23: (allele) WBPaper00000762; (allele) WBPaper00001404; (allele) WBPaper00002375
- ham-3: (allele) WBPaper00001105
- osm-11 (Notch ligand osm-11): (allele) WBPaper00032102
- elo-3: (RNAi) WBPaper00042257
- mom-1: (allele) WBPaper00002870
- egl-5: (allele) WBPaper00001133; (allele) WBPaper00026735; (RNAi) WBPaper00040284
- unc-27: (RNAi) WBPaper00025009
- Y41E3.8: (RNAi) WBPaper00028819
- unc-11: (RNAi) WBPaper00040284
- tni-1: (RNAi) WBPaper00025009
- T27F6.6: (RNAi) WBPaper00042257
- coh-1: (allele) WB:WBVar00249617; (RNAi) WBPaper00005937
- K08A8.12: (allele) WB:WBVar00249617
- rga-6: (RNAi) WBPaper00032386
- egl-46: (allele) WBPaper00001133; (allele) WBPaper00006247; (allele) WBPaper00045993; 1 more
- unc-14: (allele) WB:WBVar00142939; (RNAi) WBPaper00040284
- tra-2 (Sex-determining transformer protein 2): (allele) WBPaper00001133; (allele) WBPaper00053589
- sem-2: (allele) WBPaper00038130; (RNAi) WBPaper00038130
- sur-2: (allele) WBPaper00026735
- egl-17: (allele) WBPaper00006107
- sel-9: (RNAi) WBPaper00003577
- cyp-29A2: (RNAi) WBPaper00042257
- hlh-8: (allele) WBPaper00036744; (RNAi) WBPaper00003174
- kcc-2: (allele) WBPaper00038249
- unc-95: (RNAi) WBPaper00040284
- ife-4: (allele) WBPaper00024654
- egl-9 (Hypoxia-inducible factor prolyl hydroxylase): (allele) WBPaper00000635; (allele) WBPaper00035158
- R06C1.15: (allele) WBPaper00032090
- aph-1 (Gamma-secretase subunit aph-1): (allele) WBPaper00005082; (allele) WBPaper00005374
- unc-40: (RNAi) WBPaper00040284
- K01A11.3: (RNAi) WBPaper00040284
- lin-15B: (allele) WBPaper00026863
- unc-6 (Netrin unc-6): (allele) WBPaper00033081
- lsy-24: (allele) WBPaper00030973
- sdf-9: (allele) WB:WBVar00088720
- dss-1: (allele) WBPaper00031869
- unc-52: (allele) WB:WBVar00143214; (allele) WB:WBVar00143389; (allele) WB:WBVar00143671; 3 more
- unc-68: (allele) WBPaper00006125
- unc-15: (RNAi) WBPaper00040284
- lin-29: (allele) WBPaper00004463; (RNAi) WBPaper00040284
- T14B4.19: (RNAi) WBPaper00040284
- rpac-19: (RNAi) WBPaper00044530
- egl-42: (allele) WBPaper00001133
- egl-18: (allele) WBPaper00000635; (allele) WBPaper00004408; (RNAi) WBPaper00040284
- sek-1: (allele) WBPaper00005370
- gtl-2: (allele) WBPaper00036046
- vab-8: (allele) WBPaper00002978
- lin-33 (Ras-associating domain-containing protein): (allele) WBPaper00000762
- flp-1: (RNAi) WBPaper00044530
- rpb-12: (RNAi) WBPaper00044530
- unc-45: (RNAi) WBPaper00040284
- hlh-3: (allele) WBPaper00031977
- egl-47: (allele) WBPaper00001133
- exp-3: (allele) WBPaper00002305
- pxn-2 (Peroxidasin homolog pxn-2): (allele) WBPaper00037647
- F46A8.5: (allele) WBPaper00061756
- grk-2: (allele) WBPaper00053144
- pvl-6: (allele) WBPaper00004408
- unc-31: (allele) WBPaper00000635
- egl-49: (allele) WBPaper00001133
- unc-89: (RNAi) WBPaper00040284
- daf-8: (allele) WBPaper00001923; (allele) WBPaper00035610
- F59G1.13: (allele) WBPaper00000762
- srf-4: (allele) WBPaper00001576
- unc-105: (RNAi) WBPaper00040284
- lag-1: (RNAi) WBPaper00005357
- crb-1: (RNAi) WBPaper00040284
- eff-1: (allele) WBPaper00005122
- srf-8: (allele) WBPaper00001576

Further genes annotated to more specific terms (64):
adr-1, alg-1, bli-3, bpr-2, calu-1, cbp-1, cdr-1, daf-14, duox-2, egl-11, egl-14, egl-24, egl-28, egl-31, egl-32, egl-33, egl-35, egl-37, egl-40, egl-7, egl-8, F53G12.18, fahd-1, fis-1, flr-5,
ftt-2, gpla-1, her-1, hmg-1.2, hsf-1, immt-1, jun-1, kin-2, kin-4, mtm-3, ned-8, nmgp-1, npr-11, npr-4, npr-6, numr-1, ost-1, phm-2, png-1, sao-1, sdc-1, ser-1, snx-1, sqv-1, sqv-2,
sqv-3, sqv-4, sqv-7, sqv-8, syd-1, syd-9, ubc-12, ula-1, unc-119, unc-16, unc-43, utx-1, vav-1, Y53H1C.12

Phenotype: egg laying defective
Eggs are not laid, laid at a slower rate or eggs are laid at a later stage of development compared to control.
Identifier: WBPhenotype:0000006
Parent terms: is a egg laying variant
Child terms with annotated genes: egg retention (125); fewer egg laying events during active (3); egg laying event infrequent (2)
